Phenotype: protein/peptide accumulation: increased (nocodazole)
Species: Saccharomyces cerevisiae S288C
Database: Saccharomyces Genome Database phenotype annotations
Parent terms: is a protein/peptide accumulation: increased

Genes whose perturbation gives this phenotype (2):
- CDH1 (Cdh1p): null, classical genetics, Cdc20p degradation is retarded in metaphase cells, resulting in its accumulation PMID:25025567; null, classical genetics, Cin8p degradation is repressed in metaphase, resulting in its accumulation PMID:25025567; null, classical genetics, Clb5p degradation is repressed in metaphase, resulting in its accumulation PMID:25025567; 1 more
- MCK1 (serine/threonine/tyrosine protein kinase MCK1): null, classical genetics, Cdc6p is stabilized in the null mutant and therefore elevated in mitosis in contrast to the wt contr PMID:36321416
